# carboxypeptidase activity (GO:0004180)

Organism: Danio rerio
Source: FishEnrichr library GO Molecular Function 2018
Set type: genes annotated to a Gene Ontology molecular function

Genes (28):
- cpa5 (carboxypeptidase A5)
- cpb2 (carboxypeptidase B2 (plasma))
- agbl5 (AGBL carboxypeptidase 5)
- cpm (carboxypeptidase M)
- mindy1 (MINDY lysine 48 deubiquitinase 1)
- cpz (carboxypeptidase Z)
- cpb1 (carboxypeptidase B1 (tissue))
- cpe (carboxypeptidase E)
- cpdb (carboxypeptidase D, b)
- cpxm1a (carboxypeptidase X, M14 family member 1a)
- aebp1a (AE binding protein 1a)
- cpo (carboxypeptidase O)
- si:ch211-122f10
- agtpbp1 (ATP/GTP binding carboxypeptidase 1)
- cpa6 (carboxypeptidase A6)
- cpa2 (carboxypeptidase A2 (pancreatic))
- cpxm1b (carboxypeptidase X, M14 family member 1b)
- scpep1 (serine carboxypeptidase 1)
- si:ch1073-459j12
- agbl2 (AGBL carboxypeptidase 2)
- cpn1 (carboxypeptidase N subunit 1)
- cpa4 (carboxypeptidase A4)
- cpda (carboxypeptidase D, a)
- ace2 (angiotensin converting enzyme 2)
- mindy2 (MINDY lysine 48 deubiquitinase 2)
- cpa1 (carboxypeptidase A1 (pancreatic))
- ctsa (cathepsin A)
- cpvl (carboxypeptidase vitellogenic like)
